Organism: Rattus norvegicus
Source: Gene Ontology annotations
Aspect: biological process
Evidence codes: IEA electronic annotation; ISO sequence orthology

Genes annotated directly (5):
- Abl1 (ABL proto-oncogene 1, non-receptor tyrosine kinase): acts upstream of or within, ISO
- Enpp1 (ectonucleotide pyrophosphatase/phosphodiesterase 1): involved in, ISO
- Hif1a (hypoxia inducible factor 1 subunit alpha): acts upstream of or within, ISO
- Sh2b2 (SH2B adaptor protein 2): acts upstream of or within, ISO
- Tnfaip3 (TNF alpha induced protein 3): involved in, IEA; ISO

GO term: B-1 B cell homeostasis
The process of regulating the proliferation and elimination of B cells of the B-1 subset such that the total number of B-1 B cells within a whole or part of an organism is stable over time in the absence of an outside stimulus. B-1 B cells are a distinct subset of B cells characterized as being CD5 positive, found predominantly in the peritoneum, pleural cavities, and spleen, and enriched for self-reactivity.
Identifier: GO:0001922
Synonyms: B-1 B lymphocyte homeostasis; B-1 B-cell homeostasis; B-1 B-lymphocyte homeostasis
Parent terms: is a B cell homeostasis
